microRNA set: RP11-46C24.8
Species: Homo sapiens
Database: miEAA, NPInter mature

microRNAs (1):
- hsa-miR-106a-3p
